SQ-109
Homo sapiens, Probes & Drugs

Targets (6):
- ABCG2 (ATP binding cassette subfamily G member 2 (JR blood group)): biochemical pActivity 5.26
- FDFT1 (farnesyl-diphosphate farnesyltransferase 1): inhibitor; biochemical pActivity 6.13
- GGPS1 (geranylgeranyl diphosphate synthase 1): biochemical pActivity 5.35
- MATN1 (matrilin 1): biochemical pActivity 5.22
- MMPL3: cellular pActivity 5.8
- UPPP: biochemical pActivity 4.5
